2-oxoglutarate metabolic process
Escherichia coli K-12, Gene Ontology annotations

The chemical reactions and pathways involving oxoglutarate, the dianion of 2-oxoglutaric acid. It is a key constituent of the TCA cycle and a key intermediate in amino-acid metabolism.

Identifier: GO:0006103
Synonyms: 2-ketoglutarate metabolic process; 2-ketoglutarate metabolism; 2-oxoglutarate metabolism; alpha-ketoglutarate metabolic process; alpha-ketoglutarate metabolism; alpha-oxoglutarate metabolic process
Parent terms: is a dicarboxylic acid metabolic process
Child terms with annotated genes: mixed acid fermentation (5)
Aspect: biological process
Evidence codes: IBA biological aspect of ancestor; IGI genetic interaction; IMP mutant phenotype

Genes annotated directly (2):
- lpd (lipoamide dehydrogenase): acts upstream of or within, IMP PMID:4197899; IGI with sucA, sucB PMID:6311808 | involved in, IBA
- sthA (soluble pyridine nucleotide transhydrogenase): involved in, IBA

Further genes annotated to more specific terms (5):
focB, adhE, ldhA, dcuC, focA
